Organism: Homo sapiens
Source: DGIdb

Targets (4):
- PDK4 (pyruvate dehydrogenase kinase 4): inhibitor; ChEMBL
- PDK2 (pyruvate dehydrogenase kinase 2): inhibitor; ChEMBL
- PDK3 (pyruvate dehydrogenase kinase 3): inhibitor; ChEMBL
- PDK1 (pyruvate dehydrogenase kinase 1): inhibitor; ChEMBL

Compound: SODIUM DICHLOROACETATE
